Set: Toll-like Receptors in Pyelonephritis
Species: Homo sapiens
Database: Enrichr library Elsevier Pathway Collection
Set type: genes taking part in a curated pathway
Resource: http://www.transgene.ru/disease-pathways/

Genes (18):
- TLR5 (toll like receptor 5)
- NFKB1 (nuclear factor kappa B subunit 1)
- TNF (tumor necrosis factor)
- IL6 (interleukin 6)
- CXCL8 (C-X-C motif chemokine ligand 8)
- MYD88 (MYD88 innate immune signal transduction adaptor)
- TLR1 (toll like receptor 1)
- TIRAP (TIR domain containing adaptor protein)
- NFKBIA (NFKB inhibitor alpha)
- TRAF6 (TNF receptor associated factor 6)
- MAP3K7 (mitogen-activated protein kinase kinase kinase 7)
- TLR4 (toll like receptor 4)
- CD14 (CD14 molecule)
- IRAK4 (interleukin 1 receptor associated kinase 4)
- IKBKB (inhibitor of nuclear factor kappa B kinase subunit beta)
- IL1B (interleukin 1 beta)
- TLR2 (toll like receptor 2)
- IRAK1 (interleukin 1 receptor associated kinase 1)
